PD070501
Homo sapiens, Probes & Drugs

Targets (5):
- DRD1 (dopamine receptor D1): cellular pActivity 4.97
- DRD2 (dopamine receptor D2): biochemical pActivity 9.15; cellular pActivity 6.82
- DRD3 (dopamine receptor D3): cellular pActivity 6.99
- DRD4 (dopamine receptor D4): cellular pActivity 8.27
- DRD5 (dopamine receptor D5): cellular pActivity 5.06
